H3K4me3 skeletal muscle cell hg19
Homo sapiens, Enrichr library ENCODE Histone Modifications 2015

Set type: genes marked by a histone modification in a cell type, from ChIP-seq
Resource: http://genome.ucsc.edu/ENCODE/downloads.html

Genes (1753):
EVC CCDC117 QRFPR EIF2B5 CEP95 NOTCH2NLA PCDHGA5 MIR1292 PROS1 SLC25A15 LOC100507557 ELOVL5 SNORD48 PCDHGC5 CITED4 ABCG2 LRRC61 SLC9A8 B3GAT2 ADGRV1 GLMN SNX10 ORC4 FHIP1A HNRNPUL2-BSCL2
DCAF6 SNORD54 LOC100128252 LY6S-AS1 LINC01465 H2AC20 RORB PIP4K2B UBE2Q2 SLIRP-OT1 CLVS2 CATSPER2P1 PIGB PHF1 RNF138P1 MAP3K6 CCDC97 SHH IL1RAPL1 KANSL3 SLC6A20 ADAMTS14 BRPF1 LINC00240 CCDC102A
KCND2 CORO7 LOC644145 PRKCE ZNF417 ING1 SUPT6H THAP3 CAST MIR638 H2BC12 PCDHA3 AHSA1 TCAIM CFAP44 ZNF620 BTN2A2 SETD4 XK GNG12 UBB NIPAL4 KCND1 SPMIP4 FBXL15
NEK9 LOC642846 ZNF462 PIP4K2C DRAM1 NEK6 PARD3B VGLL3 MIR18A MIR4523 QKI RHBG DNAJC6 DKFZP434A062 RDH13 TP53INP1 MARK2P9 GPR173 ZMYM4 HSPA7 SUZ12P1 BLMH KLF3-AS1 SLC12A5 TRADD
SIM2 ARL6IP4 CEP85L C8orf82 SNAP23 SSTR2 SYNGR4 ZSCAN12P1 SNORD12C LOC100505854 SCCPDH PAX5 SWSAP1 MARVELD1 LHX2 CHCHD6 KIRREL1 CD2AP RSPH3 CRYGN SYPL2 COX17 CALCB ZC3H12C PTCH1
NF1 CHST6 STAG1 LIN9 LBX1-AS1 RYBP ZNF133 PLEKHA2 NME5 MRPL57 ATG4B SUPT7L RNF175 TAFA2 SHISA4 IL10RA EXTL2 METTL24 ZP3 JTB PLSCR3 UNK FZD6 RABL2B ALDH4A1
DPH6 KRIT1 LOC100131193 CDCA2 LHX9 DCHS2 LOC647323 ADI1 DORIP1 CRLS1 LOC646903 TTC31 SMC4 OTULIN LOC100287944 FAM114A2 GPR85 HSPBAP1 CXXC4 ZNF510 PAM MIR3928 KPNA3 SNORD61 PCDHB15
GSTK1 NEXN DHRS12 THBD LOC100507462 MYZAP KLHL23 RAD50 PHYH SPDL1 ADRA2A CAPRIN1 RNF146 RFXANK ZNF658 TMEM132E-DT BPHL FAM171A1 MGC12916 GLRA2 RAMAC FUT2BP SLC13A5 WDR70 MGC2752
ARL6IP6 GSDMD CDC25A MARCHF4 SLC71A2 LOC100507217 NPNT EZR GRIA2 TPP2 PCDHGB3 FRY OGFOD3 SLC35E2B RPL15 BMS1 TPTE2P1 TICRR LINC01138 UNC5D FRMPD4 PYGO1 TMEM63A RNF185 KIAA0040
UBN2 CA11 PNPO PITPNC1 TNFAIP3 ZFP64 GK SAMD12 ACO2 PRRG4 CBX3 ZNF587 EXOSC8 TMEM17 SLC25A14 ADIPOR1 FAM110B ITGA1 PRR18 FUZ DCC AARSD1 RAB19 LOC100286938 DEGS1
SCIN THAP8 CCDC22 HMGCLL1 DGKG BOD1L1 MC1R CENPBD1P PDE7A ADAT3 ARMC2 MIR933 LOC728084 CCDC74A ST7-AS1 MTUS1 RPL23AP82 KIAA0586 LOC283143 AADAT SERTM1 ARMCX5 PCDHA6 RRP7BP PTENP1
SNRPD3 SLC35F1 ZNF702P PMS1 MIR564 C4orf36 CEPT1 UBE3C PKIG SVIL ZNF334 SHPRH ANXA11 LOC654433 ZNF286A RASSF5 HSD17B7 TENT5D TNFRSF14 EBF3 BCO2 HTRA2 FAM184B LOC731275 DACH1
TSPYL3 FNTA TAF6 GPR83 ANOS1 ESPL1 LOC100507466 ZNF787 EBF2 GPR135 TRPC4 LOC100130275 LOC375196 TTC4 DPY19L2P2 C17orf75 RAB40C CHD3 SRXN1 LINC02872 SIDT2 KLHDC1 CROCC LOC728066 SERF2-C15ORF63
HMBS LOC155060 ANKS1B PALS2 WNT5A CLDN1 TAC1 MIR3189 MZT2B MARCHF8 ERICH3 EFNA4 ALKBH7 COMMD10 TGOLN2 AP1S3 CACNB4 DMXL1 PNMA8A CACNG4 LOC646851 EIF4G3 LOC100506783 LOC388906 ZNF613
LOC100134368 PKHD1L1 IL15 IGF2BP3 ZNF460 CASC15 MRPS12 RIPPLY3 GLIPR1L1 PIGS REXO1 SNRPC ARHGEF26-AS1 ACVR2A GGTA1P SLC66A1LP DGKD UBE2E1 ARMC6 SUMO1 PDPR KRT222 TNRC6B NAGK MIR19A
DYDC2 TOR1AIP1 CYP27A1 TMEM165 PPP2R3C SNORA17A ZNF33B ZNF443 SLC6A4 ECPAS ZNF264 FZD7 FAM111B CNNM2 PPP1R8 SLC46A2 LOC728024 TDRP PCDHGA7 MAST4 S100A10 RASA1 MAPK7 IL6 PAX9
TMEM131 EFNB2 SEMA3A LRRC37A3 ARHGAP11A MIR191 MYO5B EPC2 RNF103-CHMP3 AGBL5 MT1M APMAP RANBP9 CABCOCO1 TMEM198B DIAPH2 ZNF22-AS1 FMO2 LOC401463 STAG3L4 ATOSA CC2D2B PIGG ALDOC NAT14
TGFA CTSF ZDHHC14 NMB CLPSL2 ROGDI ZFAND1 SOX2 CNPY3 MED27 TBC1D1 IDNK PROCA1 ABHD12B ELF4 TCF7L2 NCOA3 SMS ZNG1E DOK1 CKMT2 TEFM MATN3 MIR423 PLEKHG2
SCAND3 LOC100190938 MXRA5 PSMA4 DNAH7 IFT52 SUGP2 APP ARMC3 SOX12 MIR330 PPP2R5A MACF1 ZNF792 ASPHD1 TRIM7 TCTN1 ZNF419 PCDHGB7 MESP2 ZNF726 PIGT CCDC126 PRPS2 RSAD2
ELAVL2 MIR193A FIBCD1 COPA LRTOMT LOC439994 COQ6 GRIN2D SH2D3A KLHDC10 TMEM11 TMEM230 ZNF581 CCDC184 MIR4645 COX15 PCDHGB5 CDCA5 PPP3R1 MYNN MIR4638 CHORDC1 RXFP3 SHFL RNF43
NPRL2 PAIP1 NICOL1 SMG7-AS1 EIF2S2 ECHDC3 MANSC1 ADORA2A-AS1 CCNT1 AGTR1 MIR935 LOC284385 EIF3I ZNF347 STPG2 KLHL35 EFHC2 ZNF467 ARPC4 MIS12 KATNAL1 PANK2 WDFY3 RNPEP DCBLD1
POLR2J TBC1D30 TACR3 SRP9 GNG4 MKRN3 ITPRIPL2 LOC442421 SMIM13 TOM1L2 GYG1 C1QL2 CCSAP TNFRSF8 TLCD4-RWDD3 FBXL21P ADRA1B MIR9-2 HSD17B7P2 EXTL1 CBS LOC100128338 IL11RA SLC35A3 NPB
MT3 TTLL7 ISL1 IFIT3 AEBP1 TBCK STAC KMT5B BNC2 IRF4 DNAJC7 CADPS2 GLUD2 ZNF765 LOC402160 SPCS1 AUTS2 CPNE8 ABCA15P STK33 IL6R ADGRG6 SLC71A3P RGS7BP CDK11A
RALY MAPKAPK2 LRRCC1 JOSD1 CCDC63 NBPF3 ZNF570 MAFK TIFA LOC729178 ZNF84 DSG2 DNAH12 RHOC RAB6D SNORA14B MRGBP CARMIL2 SUDS3 ST13 NT5C1A P4HTM TTC32 CUL3 MIR3184
ZNF446 OTUD5 LOC100294362 DNAL1 NFATC4 TCN2 PHKA2 CXCL1 GTF2H2C_2 UBE3B LINC00467 SNX3 CDK8 DTNA HERPUD2 ZFP69 SLITRK3 ASXL1 SPON1 STK35 ZNG1C SQOR ZNF282 KCNE4 PLXNA4
ZNRF2P2 ATF4 FBXO27 PALM2AKAP2 MT1F KPNA2 TMEM123 GLRA3 SFRP4 TYW1 PRPF31 NFATC2 HMCN1 NECTIN3 SGMS2 SNORA13 PABPC3 FAM120A2P MIR1469 EPM2A LOC100499484 BTAF1 SGK3 ENOSF1 HES7
CGGBP1 COLGALT2 MIR4469 IGFBP4 NAGLU ATF7 FLJ35024 TWF1 MIR675 ELL3 ABHD17C UPP1 SMYD2 RNF5P1 KIAA0319 POU3F2 H4C2 DBIL5P ZIK1 CDK13 NCAPD2 SIRT1 SHOX2 EGR4 CBY1
DAB2 CHST10 LOC100288069 EGFEM1P KLC3 TPGS1 SCAMP4 THEM4 NOL8 PAK6-AS1 MRI1 ZNF428 PAICS DNAH10 FBXO39 ZCCHC14 DNAJA3 CFAP77 IVD GNAS CRTC3 TPPP3 NPAS3 STAG3 DCPS
APLP2 TRAPPC11 AK4 NELFA CEP135 RHEB MOB2 GCSH TGFB3 VMA22 MX2 FBXO11 PTPRD GNAQ DHX30 PMM2 GBE1 SLC41A1 CFAP47 TIMM17B CCDC77 LOC150776 HTT SNORD80 ADAM32
CDK2AP1 PSCA TBPL1 KAT2B POLR2M TICAM1 GRB14 MDGA1 SPTBN1 TNK2 KLHL5 MYOM2 SNORD60 MOGS ARHGEF17 MND1 LOC389791 SERTAD4 LOC100505483 AP5S1 ZNF354C TM9SF1 PTGR3 MB21D2 PCDHB9
LINC00115 GOLM2 CIDECP1 LOC100630918 TSNAXIP1 NEK8 ZFYVE28 HNRNPUL2 PIGO H3C10 ZKSCAN7 FBXW11 CLCF1 ZNF107 C1GALT1 ART5 CAAP1 FAM86B1 LRRC34 KCNJ12 CCDC175 MRPS26 SMIM10L2A LOC400456 BACE2
MEIOC CBX3P2 BTBD8 CA5B APBB1 ANXA4 JADE2 CIART PCDHGA9 ZNF804B GARIN5A MAP3K20 DECR2 NDUFS7 FLRT2 LOC100128191 LTBP3 FZD5 CLPTM1 HTT-AS FRAT1 PBLD DMAC2 ZNF69 JHY
SNORD43 TMTC2 RIMS3 GPR137 ITGA10 ZNF346 CASZ1 RUNDC3B POM121 UBAC2 ZNF568 CDHR1 CCDC170 PCDHGB4 PRSS12 DR1 WDR37 SECISBP2 HECW2 OAZ1 C12orf56 LRRC42 PTPN11 LDB1 WFIKKN2
FBXL19 WNT2 EREG NSUN5 KIAA1614 CBX2 NECAB1 ZNG1A SFRP2 HDHD3 TRIP12 ZC3H11A GSG1L ARL6 RAB13 DAP3 MOGAT1 AGA KCNQ5 ISY1-RAB43 RNF112 CEP44 PLXNC1 NEURL1B FAM185A
SNPH CRYZ HSD11B1L LINC01550 KLF16 SH3BP5L NPAS1 VDAC1 HSD52 LOC151174 MIGA2 ACOT7 PLEKHM1P1 MAN2A1 CDKL2 KLC2 UBE2I ARHGEF9 C2CD4A MROH8 SDF2 LRRC49 FBXO21 MRPL13 ZNF711
N4BP2L1 LOC100506451 AGBL4 PTGFR PM20D2 FCSK KPTN CFH MAP4 PRTFDC1 PRDM1 SLC25A4 KLHDC8B ADAMTS15 STON1-GTF2A1L ZNF555 YWHAH-AS1 TMEM248 UBE2S RAET1K TCEA1 ST8SIA5 CXCR4 DRC8 PADI2
ZNF652 ZNF2 RDH14 MTRF1L HAR1B UPF3A MICAL3 IGF2BP2 DENND1B ATG4C PLAU RUSC1-AS1 COQ10A TNRC18 KCTD14 CECR7 IFT74 ERCC6L2 ALDH5A1 F2RL1 ISY1 SNORD68 FDX1 BCAP29 FFAR4
FGD3 PTPN3 FAM133B PPCS LGALSL BAK1 EFNB3 COL24A1 DIPK2A NOVA1 SIMC1 HMGB1 CKAP4 LAPTM4A CLEC2B CCDC142 DOCK8 OGDH VAMP3 CSNK1G3 LGI3 AK1 LOC100130950 SPATA7 GADL1
CXCL2 SMG8 ZCCHC7 NONO HLCS ZFAND3 ACOT12 FOXG1 CT62 SLC9A7P1 ALDH1A3 SACK1B PUF60 COXFA4L3 RWDD4 LOC338799 BTBD10 ECT2L AKIRIN2-AS1 DBP FMC1 PCYOX1 MTNR1B PTBP2 SLC4A1AP
CLTC ADAM23 MAPK6 SLC16A13 ZNF784 GNG8 ABCB10 PPIL6 DHRS4L1 SS18L1 KAT6B SP1 CBLL1 KY SFI1 RPLP1 DDX25 MZT2A PCSK6 AIMP2 CLUHP3 MAT2A TSEN34 APOL1 FOXN2
HMG20A LOC645513 PDIA3 MIR3678 ZNF717 IFNLR1 CACNB3 NIPA1 AMMECR1L RPL23AP53 LOC100505933 TOB2P1 PMS2P1 PELI2 MIR146B CDH2 NT5C3A COPG2 PATJ ARHGAP6 ACTL6A H2BC15 MRPL45 TAF5 FABP5P3
ABCC3 PCDHGA4 SEMA5B DUSP2 UQCRFS1 SNORD75 AP5B1 CPE H2BP1 GFRA3 GTSE1-DT LNPEP ANKRD18B OASL TP53BP1 MIRLET7I SRGAP1 MIR3661 WDR38 XKR6 MIR3613 TAF3 EIF3F DSCAM SLAIN1
SHOC2 ZNF582 IER2 LOC643733 SEPTIN7P9 CASTOR3P PNRC2 LTBP1 FZD8 TMEM253 ABCE1 FAM153CP CEP250 PES1 NPY1R MBLAC1 FHAD1 SNORD50A ORAI1 ENDOV P2RY6 APLN MADD PBX4 GPATCH1
TMC5 RALGAPA1 PCDHGA3 BIN1 DLX6 NRROS SPINK2 KCNS1 ZNF799 PDK4 H3C4 NDUFV2 IER5 DANCR WASH2P SNORA17B LOC730227 MIR503 ZNF335 TRPC4AP TMTC1 MIR3656 PRORP SSR4 CHMP6
TMEM86A BCO1 SMG7 INPP4B TRMU MARVELD2 GORASP1 ENTREP2 CARD8-AS1 PASK TRIM28 NAV1 TIMM8A MYO5C TAF5L AOX1 TESC SCD EPHB4 ST6GAL2 PTPN21 GABPB1-IT1 GYG2P1 SLC22A5 PRKG1
DKK1 TMEM185B BRWD1 HS6ST3 H4C9 MIR4784 KCNJ11 LTBP2 RAB11B SNORD50B OCRL VPS37C SERPINB1 CNPY2 TFDP1 TPD52 PGM2 MLEC ZDHHC21 KLHDC4 GPN1 ARID5B LOC728743 TOR1B WASHC2C
SH2B1 LOC100132352 COL7A1 MIR4707 MLF2 REPIN1 RPS14 CNN2 EPHX2 MLLT6 ZNF773 RAB12 FAM90A1 MIR2277 FMNL1 EFCAB10 SNORD25 DNAJC4 SNORA64 LOC400891 HIP1R PIP5KL1 ZSCAN25 SERP2 NUCB1
B3GALT5-AS1 HAS2 SAMD11 MIR1281 COL6A4P1 TOE1 DHFR2 HFM1 PLPP4 DUSP19 PLEK2 MIR3655 PGBD2 SAFB WDR26 LINC00954 CFAP69 ATP10D SNHG32 RALGAPB HIPK3 MIR4449 ZNF628 STARD8 FABP5
DNAJC13 MGRN1 SLITRK5 KLRG2 DYNC2I2 FRS2 BOC SNORA24 ADAMTS20 NPL MEIS1 PRSS35 ALG9 H2AC7 MIR4664 GPX7 TERF1 UBE2E3 FBXO25 ARIH2 GLIDR MTARC2 ARIH2OS WASHC2A GLUL
ZNF688 KCNAB2 ELOVL6 GOLIM4 NPHP3-AS1 NPTX1 FREM2 EED FAABTP CCDC74B MAP1S ZNF829 UNC80 PRMT9 LOC100128292 HOXD9 COPS8 SPRED1 SLC25A48 RNF217-AS1 MIR4754 ISG20 ENPEP HOXB4 CDH6
IFT80 MDFI EML2 ZNF382 RNF10 MAOA PCDHGB2 WFDC1 ASAH2B CXADR ANKIB1 TRIM65 MYPN UBN1 ZNG1B ZNF16 MIR92B FUNDC2 CXXC1 CACTIN-AS1 LOC100132111 TTC21A LOC284798 CUL1 LOC100507589
SMAD3 EPB41L3 FAM76B THRB RTKN2 PPP1R9A MICOS13 SNORD55 AP3B2 PPP1R13L NUP153 PDE1B FBLN7 KCNT2 IQSEC3 ELAC1 SUMO2 ACBD6 COL19A1 COX4I1 MIR3936HG SRP54 CHSY1 NUDT15 PKN3
FMO5 AKAP13 ZBTB37 ZFHX3 EIF1AX LOC100505678 RFX8 ADORA2B H3C2 KNOP1 KCNF1 RPS10-NUDT3 ZNF815P LYSMD2 PRNP BRD3 BRSK1 SNORD18A LOC285084 ITGB5 RAD9A FAM43B INGX CNEP1R1 MATCAP2
ZNF782 HAAO RCAN1 C1orf54 TMEM164 NCR3LG1 SSH2 LOC100286793 STX3 MTHFD2L SLC37A2 CACNA1D TGIF1 DHDH NME3 ULBP2 STK11IP NFE2L2 CCDC180 NDUFV1 WDR83OS LENG9 MED11 EMSY CCNJL
ALKBH5 MTAP NIBAN2 BTBD9 USP18 ZNF141 SPAST REXO4 RHOBTB3 TVP23B PLLP ANKRD20A5P B3GLCT DYNLT2B ADO C3orf80 PDXDC1 C8orf48 PPIC CDON KCNK6 CYB561 TLK2 RO60 NRG2
RCBTB2 LOC100288974 MTBP CDC14B LOC100506757 TTC9 RSPO1 H2BC21 KIAA1586 IFT70B ERCC1 VPS51 APOLD1 KCNJ6 ZNRF2P1 GPR150 FAM86C1P MIR125B1 PPP1R12A GAB1 ADGRE5 MAST2 LOC100505681 NMRAL2P ARFGEF1
PCDHGB1 C11orf91 USP54 ZFYVE21 ZNF641 AR ZNF365 LOC158572 YJEFN3 CDH10 ZFAT NFKBIA DPY19L3 MIR424 CACHD1 GABRG3 CTDSP1 FAM86DP CORO1B ZCCHC12 HIPK1 KBTBD4 FBXO47 SCYL2 H4C12
TMEM176A PCDHB14 TBCD C1orf50 FAHD2A JAK3 ZCCHC3 RGPD8 SRSF8 MIR212 FER1L5 GALNT5 EIF4E1B RAI1 TAF4 ARHGAP42 CIMIP5 C11ORF48 SETD7 SNX25 KCTD19 ZNHIT1 ARHGEF12 RAB33A ING3
RAMP2 SPSB4 RAB27A MYB MARCHF9 BAALC CORO7-PAM16 TMEM151B LOC728613 TMEM234 LOC728819 ADAMTS2 PLOD3 CCDC110 KCTD10 DNAJC14 SIX4 LOC100129387 KIAA0408 EOGT HERC5 NGRN PGAM1 PGM5P2 TMEM64
PDE6D PCDHB1 GTF2H2C AQP5 FAM91A1 IL1RAPL2 JAM2 POU4F1 MEX3A RYR3 CDV3 MAP3K1 EBLN3P OCA2 TMEM42 RPL23AP7 CLN5 C1orf53 NFKB2 THAP4 RPL32P3 TMEM14B NDUFS3 LOC100506686 FZD2
FAM219B YEATS4 MFAP3 DEF8 MBNL3 SYT17 HSPA1L FZD10 GNRHR2 RHCG GLDC SVEP1 RAB11A NUP160 GCHFR ZNF252P-AS1 TYW1B JAZF1-AS1 CCDC157 CIP2A ARHGAP31 LRFN4 PARP9 RASSF6 ZSWIM2
VPS54 HACD4 BMPER DAGLA ZNF286B LRRTM1 DYDC1 DCLRE1A RGS7 LOC100289509 PTMA ARHGEF11 SPTSSB RAB27B ZBTB44 SEC22C PEX11B NAP1L1 ZDBF2 CYB5R2 ZNF781 YIPF6 WTAP TAF9 ZDHHC22
CTNNA1 GTF2A1 MBD2 LAPTM4B ZKSCAN3 CCDC61 ZNF850 TLCD5 GNG10 SPICE1 CCDC59 VPS4A APOC1 ZNF853 ZNF57 ATRNL1 ABHD6 NALF1 BCL11A BCR GALNT16 ZHX1-C8orf76 MPZL3 TLL1 LMNB1
RPL27A YJU2 ST6GAL1 FRAS1 APOBEC3F ZNF518B PAK2 PAK1IP1 METTL2A ACP2 ZXDA TMEM98 MYLK-AS1 RNF38 CSMD3 THG1L CDK2AP2 HCN3 PDE3A WNT11 MRPL11 ADPRH SLC38A3 ZNRF3 ATP12A
ZHX2 RNF19B PRKAR1B AMOT MINPP1 FST TBC1D14 CAMK2D ZNF497 UQCRH FASTKD2 SLC6A6 TUBB4B FRG1BP BMP3 CACNA1A FLJ43390 MRC2 CFAP300 GLYCTK UBR3 FIRRM HSD17B4 HPRT1 RGCC
SV2C BBC3 SP3 ACAD11 RABL2A MIR4442 MASTL EMC8 FAS-AS1 SNORA48 ARHGAP29 SPEN-AS1 GPHN ARHGAP20 PICK1 FYTTD1 CENPN VWA1 CAPS2 SLC2A14 PCSK4 DLG4 CHMP4C TMEM62 ZDHHC4
RCC1L YY1AP1 SGF29 LOC388588 LOC729234 MIR1204 TMEM221 CCDC186 CACYBP COQ2 CIMAP3 BAG2 CEMIP FAHD2B LETM2 B3GNT7 LOC729177 KDM5B PCDHGA1 KCNA3 OSBPL10 CMYA5 SCGN GPAT3 PFKFB2
LOC100288198 E2F6 TGIF2-RAB5IF TSGA10 SOWAHD TLE1 HEXIM2 MPC2 ENO1 BST1 MIR17HG DDX39B TMEM138 LHFPL3 CCDC85A DLGAP1 CDYL2 ULK1 GAB3 LOC100133091 MLST8 CCDC28B JDP2 CDK6 DRC1
LARP1B TMEM201 CPEB2 NFIA XKR8 DDX12P PDXDC2P LIF SIX3 RAB3C LOC220729 CDK11B CCL2 SNORA50C NCOA2 ZNF140 PLK1 EXO1 SMIM19 PSMB2 SMURF2 P3H4 OLFML2A WBP1 SNTB1
LOC100134713 TUBA8 BEND3 GSX1 MIIP KCNJ8 SMC2 TRIM14 PTH2R RPS10 PSMC5 PSMD13 LZIC FBXL8 SLC1A3 MSANTD2 IRAK3 H2AC14 EP300 FAM117B SOX5 GCOM1 CACFD1 RAPGEF4 CTNNB1
UBXN2B ZFTRAF1 PTP4A1
